# Leber congenital amaurosis 8

Organism: Homo sapiens
Source: Rat Genome Database disease ontology annotations
Evidence codes: IAGP association of genotype and phenotype; ISS sequence or structural similarity

A Leber congenital amaurosis that is characterized by night blindness and thick unlaminated retinas and has material basis in mutation in the CRB1 gene on chromosome 1q31-q32.

Genes annotated directly (1):
- CRB1 (crumbs cell polarity complex component 1): IAGP from ClinVar; IAGP from OMIM; IAGP from ClinVar PMID:10508521; 48 more

Identifier: DOID:0110079
Synonyms: LCA8
Parent terms: is a autosomal recessive disease; is a Leber congenital amaurosis
